# GO0007194 negative regulation of adenylate cyclase activity

Organism: Mus musculus
Source: miEAA, miRWalk GO mature

microRNAs (7):
- mmu-let-7d-5p
- mmu-miR-124-3p
- mmu-miR-223-3p
- mmu-miR-324-3p
- mmu-miR-340-5p
- mmu-miR-425-5p
- mmu-miR-7b-5p
